# abnormal mitotic spindle pole body insertion into nuclear envelope

Organism: Schizosaccharomyces pombe
Source: PomBase single-locus phenotype annotations

A cellular process phenotype observed in the vegetative growth phase of the life cycle in which the insertion of the mitotic spindle pole body localization into the nuclear envelope is abnormal.

Genes whose perturbation gives this phenotype (1):
- bqt2 (bouquet formation protein Bqt2): bqt2delta (deletion, microscopy) PMID:24954111

Further genes annotated to more specific terms (6):
brr6 cut11 cut12 kms2 pcp1 sad1

Identifier: FYPO:0003567
Synonyms: abnormal establishment of spindle pole body localization to nuclear envelope; abnormal mitotic SPB insertion into nuclear envelope; abnormal mitotic spindle pole body insertion into nuclear envelope during vegetative growth
Parent terms: is a abnormal mitotic spindle pole body localization
Child terms with annotated genes: abnormal mitotic spindle pole body insertion into nuclear envelope, with spindle pole body in nucleoplasm (3); abnormal mitotic spindle pole body insertion into nuclear envelope, with spindle pole body in cytoplasm (3); abolished new mitotic spindle pole body insertion into nuclear envelope (3)
